# palmitic acid biosynthetic process

Organism: Canis lupus familiaris
Source: Gene Ontology annotations
Aspect: biological process
Evidence codes: IEA electronic annotation

The chemical reactions and pathways resulting in the formation of palmitic acid.

Genes annotated directly (1):
- ACOT7 (acyl-CoA thioesterase 7): involved in, IEA

Identifier: GO:1900535
Parent terms: is a long-chain fatty acid biosynthetic process
